X-linked non-syndromic intellectual disability
Homo sapiens, Orphanet rare diseases and associated genes

Identifier: ORPHA:777
Parent terms: is a Rare non-syndromic intellectual disability

Associated genes (30):
- ACSL4 (acyl-CoA synthetase long chain family member 4): disease-causing germline mutation(s), PMID:11889465
- AGTR2 (angiotensin II receptor type 2): disease-causing germline mutation(s), PMID:14598163
- ALG13 (ALG13 UDP-N-acetylglucosaminyltransferase subunit): disease-causing germline mutation(s), PMID:24501762
- ARHGEF6 (Rac/Cdc42 guanine nucleotide exchange factor 6): disease-causing germline mutation(s), PMID:11017088
- ARX (aristaless related homeobox): disease-causing germline mutation(s), PMID:15850492
- CASK (calcium/calmodulin dependent serine protein kinase): disease-causing germline mutation(s), PMID:25886057 PMID:24278995
- CLCN4 (Cl-/H+ antiporter 4): disease-causing germline mutation(s), PMID:25644381
- CNKSR2 (connector enhancer of kinase suppressor of Ras 2): disease-causing germline mutation(s), PMID:25644381
- DLG3 (discs large MAGUK scaffold protein 3): disease-causing germline mutation(s), PMID:15185169
- DMD (dystrophin): disease-causing germline mutation(s), PMID:23900271
- FRMPD4 (FERM and PDZ domain containing 4): disease-causing germline mutation(s), PMID:25644381
- FTSJ1 (FtsJ RNA 2'-O-methyltransferase 1): disease-causing germline mutation(s) (loss of function), PMID:18081026
- GDI1 (GDP dissociation inhibitor 1): disease-causing germline mutation(s), PMID:22002931
- HCFC1 (host cell factor C1): disease-causing germline mutation(s), PMID:23000143
- IL1RAPL1 (interleukin 1 receptor accessory protein like 1): disease-causing germline mutation(s), PMID:16470793 PMID:19012350
- MECP2 (methyl-CpG binding protein 2): disease-causing germline mutation(s), PMID:11309367
- MED12 (mediator complex subunit 12): candidate gene tested, (not yet assessed)
- MID2 (midline 2): disease-causing germline mutation(s), PMID:24115387
- PTCHD1 (patched domain containing 1): candidate gene tested, (not yet assessed) PMID:20844286 PMID:21091464
- RAB39B (RAB39B, member RAS oncogene family): disease-causing germline mutation(s) (loss of function), PMID:20159109
- RPS6KA3 (ribosomal protein S6 kinase A3): disease-causing germline mutation(s), PMID:17100996
- SLC9A7 (solute carrier family 9 member A7): disease-causing germline mutation(s), PMID:30335141
- STEEP1 (STING1 ER exit protein 1): disease-causing germline mutation(s), PMID:29374277
- SYP (synaptophysin): disease-causing germline mutation(s), PMID:19377476
- TSPAN7 (tetraspanin 7): disease-causing germline mutation(s), PMID:10655063 PMID:12070254
- UPF3B (UPF3B regulator of nonsense mediated mRNA decay): disease-causing germline mutation(s), PMID:17704778 PMID:19238151
- USP27X (ubiquitin specific peptidase 27 X-linked): disease-causing germline mutation(s), PMID:25644381
- USP9X (ubiquitin specific peptidase 9 X-linked): disease-causing germline mutation(s) (loss of function), PMID:24607389
- ZNF711 (ZFX family zinc finger ZNF711): disease-causing germline mutation(s), PMID:19377476
- ZNF81 (zinc finger protein 81): disease-causing germline mutation(s), PMID:15121780
